GO term: potassium ion transmembrane transporter activity
Species: Sus scrofa
Database: Gene Ontology annotations
Description: Enables the transfer of potassium ions (K+) from one side of a membrane to the other.
Identifier: GO:0015079
Synonyms: potassium transporter activity
Parent terms: is a metal ion transmembrane transporter activity
Child terms with annotated genes: potassium channel activity (119); P-type potassium transmembrane transporter activity (7); potassium:sodium symporter activity (3); potassium:chloride symporter activity (9); solute:potassium antiporter activity (14)
Aspect: molecular function
Evidence codes: IEA electronic annotation

Genes annotated directly (1):
- AQP1 (aquaporin 1): enables, IEA

Further genes annotated to more specific terms (148):
- A0A5G2RAL2
- ABCC8 (ATP binding cassette subfamily C member 8)
- ABCC9 (ATP binding cassette subfamily C member 9)
- ATP12A (ATPase H+/K+ transporting non-gastric alpha2 subunit)
- ATP1A1 (ATPase Na+/K+ transporting subunit alpha 1)
- ATP1A2 (ATPase Na+/K+ transporting subunit alpha 2)
- ATP1A3 (ATPase Na+/K+ transporting subunit alpha 3)
- ATP1A4 (ATPase Na+/K+ transporting subunit alpha 4)
- ATP1B1 (ATPase Na+/K+ transporting subunit beta 1)
- ATP4A (ATPase H+/K+ transporting subunit alpha)
- CCDC51 (coiled-coil domain containing 51)
- CNGA2 (cyclic nucleotide gated channel subunit alpha 2)
- CNGA4 (cyclic nucleotide gated channel subunit alpha 4)
- F1SSK0
- GRIK2 (glutamate ionotropic receptor kainate type subunit 2)
- GRIK3 (glutamate ionotropic receptor kainate type subunit 3)
- GRIK5 (glutamate ionotropic receptor kainate type subunit 5)
- HCN1 (hyperpolarization activated cyclic nucleotide gated potassium channel 1)
- HCN2 (hyperpolarization activated cyclic nucleotide gated potassium and sodium channel 2)
- HCN3 (hyperpolarization activated cyclic nucleotide gated potassium channel 3)
- HCN4 (hyperpolarization activated cyclic nucleotide gated potassium channel 4)
- KCNA1 (potassium voltage-gated channel subfamily A member 1)
- KCNA10 (potassium voltage-gated channel subfamily A member 10)
- KCNA2 (potassium voltage-gated channel subfamily A member 2)
- KCNA3 (potassium voltage-gated channel subfamily A member 3)
- KCNA4 (potassium voltage-gated channel subfamily A member 4)
- KCNA5 (potassium voltage-gated channel subfamily A member 5)
- KCNA6 (potassium voltage-gated channel subfamily A member 6)
- KCNA7 (potassium voltage-gated channel subfamily A member 7)
- KCNAB1 (potassium voltage-gated channel subfamily A regulatory beta subunit 1)
- KCNAB2 (potassium voltage-gated channel subfamily A regulatory beta subunit 2)
- KCNAB3 (potassium voltage-gated channel subfamily A regulatory beta subunit 3)
- KCNB1 (potassium voltage-gated channel subfamily B member 1)
- KCNB2 (potassium voltage-gated channel subfamily B member 2)
- KCNC1 (potassium voltage-gated channel subfamily C member 1)
- KCNC2 (potassium voltage-gated channel subfamily C member 2)
- KCNC3 (potassium voltage-gated channel subfamily C member 3)
- KCNC4 (potassium voltage-gated channel subfamily C member 4)
- KCND1 (potassium voltage-gated channel subfamily D member 1)
- KCND2 (potassium voltage-gated channel subfamily D member 2)
- KCND3 (potassium voltage-gated channel subfamily D member 3)
- KCNE1 (potassium voltage-gated channel subfamily E regulatory subunit 1)
- KCNE2 (potassium voltage-gated channel subfamily E regulatory subunit 2)
- KCNE3 (potassium voltage-gated channel subfamily E regulatory subunit 3)
- KCNE4 (potassium voltage-gated channel subfamily E regulatory subunit 4)
- KCNE5 (potassium voltage-gated channel subfamily E regulatory subunit 5)
- KCNF1 (potassium voltage-gated channel modifier subfamily F member 1)
- KCNG1 (potassium voltage-gated channel modifier subfamily G member 1)
- KCNG2 (potassium voltage-gated channel modifier subfamily G member 2)
- KCNG3 (potassium voltage-gated channel modifier subfamily G member 3)
- KCNG4 (potassium voltage-gated channel modifier subfamily G member 4)
- KCNH1 (potassium voltage-gated channel subfamily H member 1)
- KCNH2 (potassium voltage-gated channel subfamily H member 2)
- KCNH3 (potassium voltage-gated channel subfamily H member 3)
- KCNH4 (potassium voltage-gated channel subfamily H member 4)
- KCNH5 (potassium voltage-gated channel subfamily H member 5)
- KCNH6 (potassium voltage-gated channel subfamily H member 6)
- KCNH7 (potassium voltage-gated channel subfamily H member 7)
- KCNH8 (potassium voltage-gated channel subfamily H member 8)
- KCNJ1 (potassium inwardly rectifying channel subfamily J member 1)
- KCNJ10 (potassium inwardly rectifying channel subfamily J member 10)
- KCNJ11 (potassium inwardly rectifying channel subfamily J member 11)
- KCNJ12 (potassium inwardly rectifying channel subfamily J member 12)
- KCNJ13 (potassium inwardly rectifying channel subfamily J member 13)
- KCNJ14 (potassium inwardly rectifying channel subfamily J member 14)
- KCNJ15 (potassium inwardly rectifying channel subfamily J member 15)
- KCNJ16 (potassium inwardly rectifying channel subfamily J member 16)
- KCNJ2 (potassium inwardly rectifying channel subfamily J member 2)
- KCNJ3 (potassium inwardly rectifying channel subfamily J member 3)
- KCNJ4 (potassium inwardly rectifying channel subfamily J member 4)
- KCNJ5 (potassium inwardly rectifying channel subfamily J member 5)
- KCNJ6 (potassium inwardly rectifying channel subfamily J member 6)
- KCNJ8 (potassium inwardly rectifying channel subfamily J member 8)
- KCNJ9 (potassium inwardly rectifying channel subfamily J member 9)
- KCNK1 (potassium two pore domain channel subfamily K member 1)
- KCNK10 (potassium two pore domain channel subfamily K member 10)
- KCNK12 (potassium two pore domain channel subfamily K member 12)
- KCNK13 (potassium two pore domain channel subfamily K member 13)
- KCNK15 (potassium two pore domain channel subfamily K member 15)
- KCNK16 (potassium two pore domain channel subfamily K member 16)
- KCNK17 (potassium two pore domain channel subfamily K member 17)
- KCNK2 (potassium two pore domain channel subfamily K member 2)
- KCNK3 (potassium two pore domain channel subfamily K member 3)
- KCNK4 (potassium two pore domain channel subfamily K member 4)
- KCNK5 (potassium two pore domain channel subfamily K member 5)
- KCNK6 (potassium two pore domain channel subfamily K member 6)
- KCNK7 (potassium two pore domain channel subfamily K member 7)
- KCNK9 (potassium two pore domain channel subfamily K member 9)
- KCNMA1 (potassium calcium-activated channel subfamily M alpha 1)
- KCNMB1 (potassium calcium-activated channel subfamily M regulatory beta subunit 1)
- KCNMB2 (potassium calcium-activated channel subfamily M regulatory beta subunit 2)
- KCNMB3 (potassium calcium-activated channel subfamily M regulatory beta subunit 3)
- KCNMB4 (potassium calcium-activated channel subfamily M regulatory beta subunit 4)
- KCNN1 (potassium calcium-activated channel subfamily N member 1)
- KCNN2 (potassium calcium-activated channel subfamily N member 2)
- KCNN3 (potassium calcium-activated channel subfamily N member 3)
- KCNN4 (potassium calcium-activated channel subfamily N member 4)
- KCNQ1 (potassium voltage-gated channel subfamily Q member 1)
- KCNQ2 (potassium voltage-gated channel subfamily Q member 2)
- KCNQ3 (potassium voltage-gated channel subfamily Q member 3)
- KCNQ4 (potassium voltage-gated channel subfamily Q member 4)
- KCNQ5 (potassium voltage-gated channel subfamily Q member 5)
- KCNS1 (potassium voltage-gated channel modifier subfamily S member 1)
- KCNS2 (potassium voltage-gated channel modifier subfamily S member 2)
- KCNS3 (potassium voltage-gated channel modifier subfamily S member 3)
- KCNT2 (potassium sodium-activated channel subfamily T member 2)
- KCNU1 (potassium calcium-activated channel subfamily U member 1)
- KCNV1 (potassium voltage-gated channel modifier subfamily V member 1)
- KCNV2 (potassium voltage-gated channel modifier subfamily V member 2)
- LRRC26 (leucine rich repeat containing 26)
- LRRC3 (leucine rich repeat containing 3)
- LRRC38 (leucine rich repeat containing 38)
- LRRC3C (leucine rich repeat containing 3C)
- LRRC52 (leucine rich repeat containing 52)
- LRRC55 (leucine rich repeat containing 55)
- P2RX7 (purinergic receptor P2X 7)
- PKD2 (polycystin 2, transient receptor potential cation channel)
- PKD2L1 (polycystin 2 like 1, transient receptor potential cation channel)
- SCN2B (sodium voltage-gated channel beta subunit 2)
- SLC12A1 (solute carrier family 12 member 1)
- SLC12A2 (solute carrier family 12 member 2)
- SLC12A3 (solute carrier family 12 member 3)
- SLC12A4 (solute carrier family 12 member 4)
- SLC12A5 (solute carrier family 12 member 5)
- SLC12A6 (solute carrier family 12 member 6)
- SLC12A7 (solute carrier family 12 member 7)
- SLC12A8 (solute carrier family 12 member 8)
- SLC12A9 (solute carrier family 12 member 9)
- SLC24A1 (solute carrier family 24 member 1)
- SLC24A2 (solute carrier family 24 member 2)
- SLC24A3 (solute carrier family 24 member 3)
- SLC24A4 (solute carrier family 24 member 4)
- SLC24A5 (solute carrier family 24 member 5)
- SLC9A1 (solute carrier family 9 member A1)
- SLC9A3 (solute carrier family 9 member A3)
- SLC9A4 (solute carrier family 9 member A4)
- SLC9A5 (solute carrier family 9 member A5)
- SLC9A6 (solute carrier family 9 member A6)
- SLC9A8 (solute carrier family 9 member A8)
- SLC9A9 (solute carrier family 9 member A9)
- SLC9C1 (solute carrier family 9 member C1)
- SLC9D1 (solute carrier family 9 member D1)
- SNAP25 (synaptosome associated protein 25)
- TMEM175 (transmembrane protein 175)
- TMEM38A (transmembrane protein 38A)
- TMEM38B (transmembrane protein 38B)
- TMEM43 (transmembrane protein 43)
- TRPM5 (transient receptor potential cation channel subfamily M member 5)
